# lymphocyte migration into lymphoid organs

Organism: Canis lupus familiaris
Source: Gene Ontology annotations
Aspect: biological process
Evidence codes: IEA electronic annotation

The movement of a lymphocyte within the lymphatic system into lymphoid organs such as lymph nodes, spleen or Peyer's patches, and its subsequent positioning within defined functional compartments such as sites of cell activation by antigen.

Genes annotated directly (3):
- CADM1 (cell adhesion molecule 1): involved in, IEA
- CRTAM (cytotoxic and regulatory T cell molecule): involved in, IEA
- GPR25 (G protein-coupled receptor 25): involved in, IEA

Further genes annotated to more specific terms (2):
- FUT4 (fucosyltransferase 4)
- WNK1 (WNK lysine deficient protein kinase 1)

Identifier: GO:0097021
Parent terms: is a lymphocyte migration
Child terms with annotated genes: lymphocyte migration into lymph node (2)
